# Ces2g

Organism: Mus musculus
Source: miEAA, miRTarBase mature

microRNAs (2):
mmu-miR-186-5p, mmu-miR-203-3p
